Set: Osteoporosis
Species: Homo sapiens
Database: Harmonizome dataset dbGAP Gene-Trait Associations
Description: Reduction of bone mass without alteration in the composition of bone, leading to fractures. Primary osteoporosis can be of two major types: postmenopausal osteoporosis (OSTEOPOROSIS, POSTMENOPAUSAL) and age-related or senile osteoporosis. (Experimental Factor Ontology, EFO_0003882)
Set type: trait
Association: gene-trait associations curated from genetic association studies
Measurement: genetic association by data aggregation from genome-wide association and other genetic association studies

Genes (31):
- CD38 (CD38 molecule)
- FAM135B (family with sequence similarity 135 member B)
- ALDH7A1 (aldehyde dehydrogenase 7 family member A1)
- CDC73 (cell division cycle 73)
- B3GALT2 (beta-1,3-galactosyltransferase 2)
- DMD (dystrophin)
- TBC1D8 (TBC1 domain family member 8)
- RPL26P32 (ribosomal protein L26 pseudogene 32)
- CHM (CHM Rab escort protein)
- WIF1 (Wnt inhibitory factor 1)
- OSBPL1A (oxysterol binding protein like 1A)
- KCNH5 (potassium voltage-gated channel subfamily H member 5)
- DOK6 (docking protein 6)
- OR4D10 (olfactory receptor family 4 subfamily D member 10)
- CCDC148 (coiled-coil domain containing 148)
- LRP1B (LDL receptor related protein 1B)
- UMOD (uromodulin)
- CNTNAP2 (contactin associated protein 2)
- HK2 (hexokinase 2)
- HSPA4L (heat shock protein family A (Hsp70) member 4 like)
- CLINT1 (clathrin interactor 1)
- PIBF1 (progesterone immunomodulatory binding factor 1)
- PPP2R2B (protein phosphatase 2 regulatory subunit Bbeta)
- TUT7 (terminal uridylyl transferase 7)
- SLIT3 (slit guidance ligand 3)
- CNOT6 (CCR4-NOT transcription complex subunit 6)
- AKAP7 (A-kinase anchoring protein 7)
- NRG1 (neuregulin 1)
- USO1 (USO1 vesicle transport factor)
- SLCO1C1 (solute carrier organic anion transporter family member 1C1)
- MAPRE2 (microtubule associated protein RP/EB family member 2)
